# redirection

Organism: Homo sapiens
Source: Harmonizome dataset GeneRIF Biological Term Annotations
Set type: biological term
Association: gene-biological term associations from literature-supported statements describing functions of genes
Measurement: association by literature curation

Genes (13):
- IFNG (interferon gamma)
- TGFB1 (transforming growth factor beta 1)
- PRKCE (protein kinase C epsilon)
- RHOA (ras homolog family member A)
- RBPJ (recombination signal binding protein for immunoglobulin kappa J region)
- PRKCD (protein kinase C delta)
- IL10 (interleukin 10)
- DYRK1B (dual specificity tyrosine phosphorylation regulated kinase 1B)
- TLX1 (T cell leukemia homeobox 1)
- TRPM8 (transient receptor potential cation channel subfamily M member 8)
- KRAS (KRas proto-oncogene, GTPase)
- ITGB1 (integrin subunit beta 1)
- SHH (sonic hedgehog signaling molecule)
